JG26
Homo sapiens, Probes & Drugs

Targets (7):
- ADAM8 (ADAM metallopeptidase domain 8): biochemical pActivity 7.92; cellular pActivity 6.92
- ADAM10 (ADAM metallopeptidase domain 10): biochemical pActivity 6.82; cellular pActivity 6.82
- MMP2 (matrix metallopeptidase 2): biochemical pActivity 6.62; cellular pActivity 6.62
- MMP9 (matrix metallopeptidase 9): biochemical pActivity 5.79; cellular pActivity 5.79
- MMP12 (matrix metallopeptidase 12): biochemical pActivity 8.03
- MMP14 (matrix metallopeptidase 14): biochemical pActivity 4.71
- ADAM17 (ADAM metallopeptidase domain 17): biochemical pActivity 8.72; cellular pActivity 6.19
